Organism: Mus musculus
Source: Mouse Genome Informatics, Mammalian Phenotype annotations of single-gene genotypes

Genes whose perturbation gives this phenotype (27):
- Ager (advanced glycosylation end product-specific receptor): Ager<tm1.1Arnd>/Ager<tm1.1Arnd> PMID:16403440
- Ccdc154 (coiled-coil domain containing 154): Ccdc154<ntl>/Ccdc154<ntl> PMID:20121924
- Clcn7 (chloride channel, voltage-sensitive 7): Clcn7<tm1.1Teti>/Clcn7<+> PMID:24185277; Clcn7<tm1.1Mjec>/Clcn7<+> PMID:24185277; Clcn7<tm1.1Mawa>/Clcn7<+> PMID:28942122
- Col1a1 (collagen, type I, alpha 1): Col1a1<M1Jrt>/Col1a1<+> PMID:24443344
- Cxxc5 (CXXC finger 5): Cxxc5<tm1Kych>/Cxxc5<tm1Kych> PMID:25633194
- F2r (coagulation factor II thrombin receptor): F2r<tm1Ajc>/F2r<tm1Ajc> PMID:25460576
- Gulp1 (GULP, engulfment adaptor PTB domain containing 1): Gulp1<tm1.2Kimj>/Gulp1<tm1.2Kimj> PMID:36870066
- Ibsp (integrin binding sialoprotein): Ibsp<tm1Jeau>/Ibsp<tm1Jeau> PMID:18458111
- Idua (iduronidase, alpha-L): Idua<em1Btlr>/Idua<m1Btlr> PMID:33905568
- Lgals3 (lectin, galactose binding, soluble 3): Lgals3<em1Vari>/Lgals3<em1Vari> PMID:36062328
- Lrp4 (low density lipoprotein receptor-related protein 4): Lrp4<tm1.1Pg>/Lrp4<tm1.1Pg> PMID:28477420
- Mir185 (microRNA 185): Mir185<em1Smoc>/Mir185<em1Smoc> PMID:30787286
- Mir188 (microRNA 188): Mir188<em1Xhl>/Mir188<em1Xhl> PMID:25751060
- Nbr1 (NBR1, autophagy cargo receptor): Nbr1<tm1Whca>/Nbr1<tm1Whca> PMID:20616007
- Pcdh7 (protocadherin 7): Pcdh7<em1Ywc>/Pcdh7<em1Ywc> PMID:32635982
- Plekhm1 (pleckstrin homology and RUN domain containing M1): Plekhm1<tm1.2Hzhao>/Plekhm1<tm1.2Hzhao> PMID:27777970
- Rin3 (Ras and Rab interactor 3): Rin3<tm1.1(KOMP)Vlcg>/Rin3<tm1.1(KOMP)Vlcg> PMID:33725152
- Selenow (selenoprotein W): Selenow<em#Hwl>/Selenow<em#Hwl> PMID:33859201
- Sfrp4 (secreted frizzled-related protein 4): Sfrp4<tm1Maki>/Sfrp4<tm1Maki> PMID:27117872
- Slc24a3 (solute carrier family 24 (sodium/potassium/calcium exchanger), member 3): Slc24a3<em#Ebje>/Slc24a3<em#Ebje> PMID:28602864
- Snx10 (sorting nexin 10): Snx10<tm1a(EUCOMM)Raba>/Snx10<tm1a(EUCOMM)Raba> PMID:25811986; Snx10<em1Ael>/Snx10<em1Ael> PMID:32278070; Snx10<em2Ael>/Snx10<em2Ael> PMID:32278070
- Socs2 (suppressor of cytokine signaling 2): Socs2<tm1Vem>/Socs2<tm1Vem> PMID:18803233
- Spon1 (spondin 1, (f-spondin) extracellular matrix protein): Spon1<tm1Gdpa>/Spon1<tm1Gdpa> PMID:24875054
- Sqstm1 (sequestosome 1): Sqstm1<tm1Keta>/Sqstm1<tm1Keta> PMID:29555685
- Tm4sf19 (transmembrane 4 L six family member 19): Tm4sf19<em1Sjkm>/Tm4sf19<em1Sjkm> PMID:38016540; Tm4sf19<em2Sjkm>/Tm4sf19<em2Sjkm> PMID:38016540
- Tnfrsf11a (tumor necrosis factor receptor superfamily, member 11a, NFKB activator): Tnfrsf11a<tm1.1Sral>/Tnfrsf11a<tm1.1Sral> PMID:33724536; Tnfrsf11a<tm1.1Sral>/Tnfrsf11a<+> PMID:33724536
- Zfp467 (zinc finger protein 467): Zfp467<tm1.1(KOMP)Vlcg>/Zfp467<tm1.1(KOMP)Vlcg> PMID:33359894

Phenotype: decreased bone trabecular spacing
decrease in the amount of space between trabeculae in cancellous bone
Identifier: MP:0013631
Parent terms: is a abnormal bone trabecular spacing
